mesoderm development
Caenorhabditis elegans, Gene Ontology annotations

The process whose specific outcome is the progression of the mesoderm over time, from its formation to the mature structure. The mesoderm is the middle germ layer that develops into muscle, bone, cartilage, blood and connective tissue.

Identifier: GO:0007498
Parent terms: is a tissue development; is a animal gross anatomical part developmental process
Child terms with annotated genes: gonadal mesoderm development (1); mesoderm morphogenesis (15); mesendoderm development (6)
Aspect: biological process
Evidence codes: IMP mutant phenotype

Genes annotated directly (2):
- ceh-20 (Homeobox protein ceh-20): involved in, IMP PMID:11060243
- egl-27 (Egg-laying defective protein 27;GATA-type domain-containing protein): involved in, IMP PMID:9927605

Further genes annotated to more specific terms (21):
- sdz-1 (Skn-1 dependent zygotic transcript 1 protein)
- let-363 (Target of rapamycin homolog)
- sem-2 (Transcription factor sem-2)
- skn-1 (BZIP domain-containing protein;Protein skinhead-1)
- let-381 (Forkhead box protein F)
- hlh-8 (Twist-related protein)
- unc-62 (Homeobox protein unc-62)
- ceh-34 (Homeobox protein ceh-34)
- drag-1 (Repulsive guidance molecule B homolog drag-1)
- end-3 (GATA-type domain-containing protein)
- fozi-1 (Formin-homology and zinc finger domains protein 1)
- mlst-8 (Target of rapamycin complex subunit lst8)
- tbx-35 (T-box transcription factor tbx-35)
- sys-1 (Beta-catenin homolog sys-1)
- pop-1 (Protein pop-1)
- ceh-51 (Homeobox protein ceh-51)
- sgk-1 (Serine/threonine-protein kinase sgk-1)
- hnd-1 (Hand transcription factor 1)
- eya-1 (Protein phosphatase eya-1)
- sinh-1 (Stress-activated map kinase-interacting protein 1 homolog)
- sem-4 (Spalt-like protein sem-4)
